Relations of Homo sapiens PRPF38B in curated interaction databases, through Pathway Commons

PRPF38B interacts with ANAPC15 (BioGRID) [PMID 33961781]; ANKRD50 (BioGRID) [PMID 33961781]; AP2M1 (BioGRID) [PMID 35831314]; ARGLU1 (IntAct) [PMID 30698747]; BMI1 (IntAct) [PMID 34316702]; BRD4 (BioGRID) [PMID 32416067]; CCNF (BioGRID) [PMID 36114006]; CD2BP2 (BioGRID) [PMID 28561026]; CEP170 (IntAct) [PMID 35709258]; CFAP141 (BioGRID) [PMID 33961781]; CIT (BioGRID) [PMID 31586073]; CLK3 (IntAct/BioGRID) [PMID 28514442, 33961781]; CNTRL (IntAct/BioGRID) [PMID 26638075]; CTNNB1 (IntAct/BioGRID) [PMID 20195357, 27684187]; CYCS (BioGRID) [PMID 33961781]; DDRGK1 (BioGRID) [PMID 32807901]; DPM2 (BioGRID) [PMID 33961781]; ECT2 (BioGRID) [PMID 31586073]; EEF1G (BioGRID) [PMID 26344197]; ESR1 (IntAct/BioGRID) [PMID 31527615]; ESS2 (BioGRID) [PMID 34133714]; EZH1 (BioGRID) [PMID 33961781]; FHIP2A (IntAct) [PMID 34882091]; FOLR1 (BioGRID) [PMID 34185411]; GABARAPL1 (IntAct) [PMID 20562859].
PRPF38B interacts with GABARAPL2 (IntAct) [PMID 20562859]; GNL2 (BioGRID) [PMID 33961781]; H2AJ (BioGRID) [PMID 33961781]; HDLBP (BioGRID) [PMID 36244648]; HECTD1 (BioGRID) [PMID 29511261]; HERC2 (BioGRID) [PMID 29511261]; HNF4A (BIND) [PMID 14988562]; HNRNPH1 (BioGRID) [PMID 26760575]; HNRNPL (BioGRID) [PMID 28611215]; IFI27L1 (BioGRID) [PMID 33961781]; IFI6 (BioGRID) [PMID 33961781]; IGFL3 (BioGRID) [PMID 33961781]; INO80B (BioGRID) [PMID 28561026]; JMJD6 (IntAct/BioGRID) [PMID 28514442, 33961781]; JPH3 (BioGRID) [PMID 33961781]; KIF23 (BioGRID) [PMID 31586073]; KIF2C (BioGRID) [PMID 33961781]; KNOP1 (BioGRID) [PMID 24981860]; KRTAP19-7 (BioGRID) [PMID 33961781]; LINC02910 (BioGRID) [PMID 33961781]; LRPAP1 (BioGRID) [PMID 24981860]; LSM5 (BioGRID) [PMID 34133714]; LUC7L (IntAct/BioGRID) [PMID 26186194, 28514442, 33961781]; LYAR (BioGRID) [PMID 24981860]; MALL (BioGRID) [PMID 33961781].
PRPF38B interacts with MAP1LC3A (IntAct) [PMID 20562859]; MAP1LC3B (BioGRID) [PMID 33545068]; MPG (BioGRID) [PMID 23537643]; MYCN (BioGRID) [PMID 35013218]; NAA40 (BioGRID) [PMID 33916271]; NANOG (BioGRID) [PMID 26687479]; NF2 (BioGRID) [PMID 26549023]; NOP16 (IntAct/BioGRID) [PMID 30021884]; NR2C2 (BioGRID) [PMID 30463901]; OBSL1 (BioGRID) [PMID 31343991]; ODF2 (IntAct) [PMID 35709258]; PEA15 (BioGRID) [PMID 33961781]; PIP4K2A (BioGRID) [PMID 24981860]; PRC1 (BioGRID) [PMID 31586073]; PRKN (BioGRID) [PMID 35256949, 35509820]; PRNP (BioGRID) [PMID 36543142]; PSENEN (BioGRID) [PMID 33961781]; PTP4A3 (BioGRID) [PMID 33961781]; RAD18 (BioGRID) [PMID 31076518]; RAF1 (BioGRID) [PMID 36244648]; RBBP7 (BioGRID) [PMID 37689310]; RBFOX2 (BioGRID) [PMID 34133714]; RNF123 (BioGRID) [PMID 29676528]; RNF4 (BioGRID) [PMID 29180619]; RPL35A (BioGRID) [PMID 33961781].
PRPF38B interacts with SAP18 (BioGRID) [PMID 33961781]; SERF2 (BioGRID) [PMID 33961781]; SLITRK2 (BioGRID) [PMID 33961781]; SLTM (BioGRID) [PMID 24981860]; SNRNP70 (BioGRID) [PMID 29802200]; SPCS1 (BioGRID) [PMID 33961781]; SPOUT1 (BioGRID) [PMID 24981860]; SRPK2 (BioGRID) [PMID 26167880, 33961781]; SRSF11 (BioGRID) [PMID 33961781]; SRSF6 (BioGRID) [PMID 33961781]; SUMO1 (BioGRID) [PMID 33961781]; TACO1 (BioGRID) [PMID 24981860]; TAX1BP1 (BioGRID) [PMID 33545068]; TBC1D9 (IntAct/BioGRID) [PMID 26496610]; TCEAL7 (BioGRID) [PMID 33961781]; TMEM14B (BioGRID) [PMID 33961781]; TPX2 (BioGRID) [PMID 33961781]; TRIM67 (BioGRID) [PMID 36215168]; UBR5 (BioGRID) [PMID 31365120]; UFL1 (BioGRID) [PMID 32807901]; UQCR11 (BioGRID) [PMID 33961781]; USP33 (IntAct/BioGRID) [PMID 19615732]; WRAP53 (IntAct/BioGRID) [PMID 26496610]; YWHAG (IntAct/BioGRID/HPRD) [PMID 15324660, 17353931]; ZC3H18 (IntAct/BioGRID) [PMID 28514442, 29298432, 33961781].
PRPF38B interacts with ZRANB1 (BioGRID) [PMID 35944360].